Organism: Homo sapiens
Source: ChEA3 tissue library, brain
Content: genes co-expressed with the factor in samples of this tissue

Co-expressed genes (300):
RP11-290H9.2, RPSAP20, RP11-440D17.5, RP11-313I2.5, TCAF2P1, MED15P6, VDAC1P9, KRT18P36, AC009237.11, IZUMO3, KRT84, LACTBL1, TCF12, AASDH, CCNA1, ZNF547, MMP16, RP11-12D5.2, PRSS46P, RAB18, SAR1A, MAGT1, CTD-3018O17.6, TMCC1, RBM22P1,
RBP3, CSNK1A1, RP11-564P9.1, TBC1D3K, BZW1, SLAMF1, RP11-355B11.1, CST8, CXADR, GOLGA2P3Y, OR2B6, TNPO1P2, PAPSS1, KRT18P6, CPNE3, SLFN11, MTND5P9, RP11-802O23.4, SESN3, TAS2R6P, PPP1CB, MAML2, EPCIP, PPWD1, CNGB1,
SLC10A7, CGGBP1, EIF4E, ADAT2, OSBPL9P2, RP11-481N16.1, EXOC5, FEM1C, RP11-490D19.8, NSUN7, IQCH, GPBP1, ARID2, ZNF83, ZFAND6, BRAFP1, ZFHX4, RRM1, DDX3X, ATL3, PRIM2, ANKRD20A18P, DLD, CDY10P, OR52L2P,
IGKV1D-17, SOS2, MFSD8, RP11-572P18.1, PIGU, OR6K1P, KDM5D, PIERCE2, CCNG1, ADGRE1, GLULP6, RP11-122C5.2, ST8SIA1, SLC38A9, NDC1, PPP2R5E, GNE, CDC27, POGLUT1, MRPL2P1, OR4F7P, PAPOLA, EMC2, THUMPD1, PUS7L,
SUB1, PGM3, ZNF292, CAMK2D, LSM3P2, RGS17, H3-7, FIRRM, CHP1, SEPTIN7, AGPAT5, ZNF709, RNF217, RP11-1029F8.1, RAB11A, ARF4, TMEM33, BBX, ADAM10, B3GALT1, SP1, DCP2, NCK1, SAMTOR, ZNF285CP,
SCFD2, FAM76A, ZNF638, CD164, THRAP3, HMGN2P8, ARL9, CRYZ, ARSJ, RP11-749H20.3, UBE2Q2, FAM171B, ANKRA2, SBNO1, TRIB2, RP11-986G18.3, RO60, ABCA1, DAAM1, SCYL2, RFX3, MRPL42, GDI2, TBK1, UBA6,
CPNE8, ZBTB8OSP1, CAPZA1, GNAI3, HSPA13, EDEM3, SLC1A3, TMBIM6, PXYLP1, HAT1, RSPRY1, LMAN2L, SEMA6D, RP11-690I21.1, PAFAH1B2, CAPZA2, TRAPPC3L, CDC42, ANO5, KLHL28, OR6C5P, RPL36AP15, PSMA2, BAG4, ROBO1,
ZNF440, INSIG2, ACSL3, RAB2B, KLHDC7A, ANXA5, SUPT4H1P2, GRM6, TMED10, KITLG, TP53BP1, IL21, TNPO1P1, TWF1, EIF3E, SNTG2, LSM12, TTC21B, PLRG1, SDCBP, ZNF846, ZMPSTE24, FABP7, TASOR, INSL3,
SPICE1, CAPS2, LARP7, RP11-557J10.3, WDR48, MORF4L2, LDHB, FNBP1L, SPATA6L, RP11-332G1.1, CD302, PRELID1P3, POTEC, MAP3K1, SLC36A4, DPYSL2, GFPT1, ANKIB1, NOSTRIN, ZNF711, LRRN3, LUZP2, DDX60, CALU, MAOA,
C6orf62, UNC5D, STARD4, TAF9, PTN, HOPX, CALM2, HMGCS1, TUBB8P2, GUSBP9, SGMS1, SEC22B, ATP6V0E1P3, TUBA1A, LYSMD3, JKAMP, ZNF141, TSC1, TMEM263, AC013410.2, NUP37, ANKRD10, USP51, ZNF69, GLOD4,
TNPO1, SEMA5A, MORF4L1, SRD5A2, ZNF518B, GPR152, TTK, FP325317.1, IDH1, PRKY, FABP2, DISP1, TNRC6B, RHOT1, VTA1, UBE2F-SCLY, CARMIL1, POLI, DNAJC13, MRPL50, LTV1P1, FMO5, ZC3H14, TGIF1, PTBP2,
ZMYM2, CD99P1, SEC23B, BCLAF1, MAPK1IP1L, RIMKLB, SRP9, RP11-453O22.1, NRP2, POLR2B, ZNF138, LAPTM4A, STMN1, SLC22A16, IGDCC4, MAF, RAB31, BEND3P1, TOR1AIP2, AP3M1, ATP5F1C, BNIP3L, RHOJ, BROX, MLH1

Transcription factor: ZNF879 (zinc finger protein 879)
